# decreased susceptibility to viral infection induced morbidity/mortality

Organism: Mus musculus
Source: Mouse Genome Informatics, Mammalian Phenotype annotations of single-gene genotypes

reduced likelihood that an organism will display the expected moribund state caused by a viral invasion or from components of or toxins produced by a virus

Genes whose perturbation gives this phenotype (3):
- Rnf115 (ring finger protein 115): Rnf115<em1Gpt>/Rnf115<em1Gpt> PMID:33139700
- Slc38a8 (solute carrier family 38, member 8): Slc38a8<em1Cya>/Slc38a8<em1Cya> PMID:36735752
- Zfyve1 (zinc finger, FYVE domain containing 1): Zfyve1<em1Hbsh>/Zfyve1<em1Hbsh> PMID:32251420

Further genes annotated to more specific terms (40):
Tnfrsf10b Marchf5 Il1b Ceacam1 Tlr3 Pias1 Fgl2 Olah Cxcr3 Usp49 Mmp9 Khsrp Ythdf3 Socs1 Trim13 Ccdc50 Igdcc4 Jchain Uggt1 Dpp4 Havcr2 Klrk1 Usp21 Lsm3 Cd200r1
Kctd9 Trim29 Pla2g2d Tlr2 Rnf144b Otud3 Oasl1 Cd274 Peli3 Rnf122 Ncr1 Tmprss2 Nfkb1 Ube2s Trim40

Identifier: MP:0009790
Synonyms: decreased sensitivity to viral infection induced morbidity/mortality; decreased viral infection induced morbidity/mortality; increased resistance to viral infection induced morbidity/mortality
Parent terms: is a decreased susceptibility to viral infection; is a decreased susceptibility to infection induced morbidity/mortality
Child terms with annotated genes: decreased susceptibility to Riboviria infection induced morbidity/mortality (32); decreased susceptibility to Herpesvirales infection induced morbidity/mortality (9)
